Organism: Rattus norvegicus
Source: miEAA, GO Annotations indirect mature

microRNAs (2):
- rno-miR-101a-3p
- rno-miR-31a-5p

microRNA set: neuron fate specification (GO:0048665)
